# negative regulation of miRNA catabolic process

Organism: Mus musculus
Source: Gene Ontology annotations
Aspect: biological process
Evidence codes: IEA electronic annotation; ISO sequence orthology; ISS sequence or structural similarity

Any process that stops, prevents or reduces the frequency, rate or extent of miRNA catabolic process.

Genes annotated directly (2):
- Qki (quaking, KH domain containing RNA binding): involved in, ISS; ISO
- Tent2 (terminal nucleotidyltransferase 2): involved in, ISS; IEA; ISO

Identifier: GO:2000626
Synonyms: negative regulation of microRNA catabolic process
Parent terms: is a negative regulation of RNA catabolic process; is a regulation of miRNA catabolic process; is a negative regulation of miRNA metabolic process
Regulates: negatively regulates miRNA catabolic process
